Organism: Mus musculus
Source: Enrichr library MGI Mammalian Phenotype 2017
Set type: genes associated with a phenotype

Genes (18):
- Adora2a (adenosine A2a receptor)
- Agtr2 (angiotensin II receptor, type 2)
- Bdkrb1 (bradykinin receptor, beta 1)
- Cnr1 (cannabinoid receptor 1)
- Dtnbp1 (dystrobrevin binding protein 1)
- Ednrb (endothelin receptor type B)
- Kcnip3 (Kv channel interacting protein 3, calsenilin)
- Mgll (monoglyceride lipase)
- Mir34a (microRNA 34a)
- Mmp9 (matrix metallopeptidase 9)
- Osm (oncostatin M)
- Prokr1 (prokineticin receptor 1)
- Ptprz1 (protein tyrosine phosphatase receptor type Z, polypeptide 1)
- Scn10a (sodium channel, voltage-gated, type X, alpha)
- Scn9a (sodium channel, voltage-gated, type IX, alpha)
- Tac1 (tachykinin 1)
- Trpa1 (transient receptor potential cation channel, subfamily A, member 1)
- Trpv1 (transient receptor potential cation channel, subfamily V, member 1)

Set: MP:0003043 hypoalgesia
